# DICER1 syndrome

Organism: Drosophila melanogaster
Source: Alliance of Genome Resources disease annotations
Evidence codes: IEA electronic annotation

A syndrome that is characterized by an increased risk of developing pleuropulmonary blastoma, multinodular goiter, ovarian Sertoli-Leydig cell tumors, and/or other types of tumors, and that has material basis in heterozygous mutation in the DICER1 gene on chromosome 14q32. Mutations of the gene encoding the endoribonuclease, Dicer, disrupts the biogenesis and processing of miRNAs with subsequent disruption in control of gene expression.

Associated genes (1):
- Dcr-1 (Dicer-1): implicated via orthology, IEA based on DICER1 (Hsa)

Identifier: DOID:0081063
Synonyms: Pleuro-pulmonary blastoma familial tumor susceptibility; Pleuro-pulmonary blastoma familial tumor susceptibility syndrome; Pleuropulmonary blastoma familial tumor susceptibility syndrome; PPB familial tumor susceptibility syndrome
Parent terms: is a autosomal dominant disease; is a syndrome; is a pulmonary blastoma
